# synapse organization

Organism: Homo sapiens
Source: SynGO expert annotations, shown on human orthologs
Further genes annotated only to more specific terms: 424

Genes annotated directly (7):
- ADGRL2 (adhesion G protein-coupled receptor L2): (Intact tissue, Genetic transformation, Confocal, Field recordings) PMID 28972101
- ADGRL3 (adhesion G protein-coupled receptor L3): (Intact tissue, RNAi / shRNA, Over-expression, Confocal, Microscopy, Whole-cell patch clamp, Electrophysiology) PMID 24739570
- APBB1 (amyloid beta precursor protein binding family B member 1): (Intact tissue, Genetic transformation, Wide-field fluorescence, Electrophysiology) PMID 27734846
- CD2AP (CD2 associated protein): (Intact tissue, Genetic transformation, Antibody, Electron Microscopy, Wide-field fluorescence, Electrophysiology, Western blot, IP + WB/MSMS) PMID 31412248
- FLNA (filamin A): (Cultured neurons, RNAi / shRNA, Confocal) PMID 26972007
- NBEA (neurobeachin): (Intact tissue, Cultured neurons, Genetic transformation, Electron Microscopy, Confocal, Whole-cell patch clamp) PMID 22109531; (Intact tissue, Genetic transformation, Confocal) PMID 25484298
- PTPRS (protein tyrosine phosphatase receptor type S): (Intact tissue, Cultured neurons, Genetic transformation, Wide-field fluorescence, Whole-cell patch clamp) PMID 22519304

Identifier: GO:0050808
Parent terms: under process in the synapse
Child terms with annotated genes: presynapse organization (2); postsynapse organization (75); modification of synaptic structure (57); regulation of synapse organization (29); structural constituent of synapse (39); structural constituent of synapse-associated extracellular matrix (1); synapse adhesion between pre- and post-synapse (45); synaptic target recognition (3); synapse assembly (167); synapse disassembly (11); synapse maturation (35); maintenance of synapse structure (23); presynaptic cytoskeleton organization (9); postsynaptic cytoskeleton organization (28)
